Gene set: GOBP_NEGATIVE_REGULATION_OF_SMOOTH_MUSCLE_CONTRACTION
Species: Mus musculus
Database: MSigDB 2026.2.Mm, GO biological process
Description: negative regulation of smooth muscle contraction
Exact source: GO:0045986

Members (25):
- Adora2b (adenosine A2b receptor)
- Adra2a (adrenergic receptor, alpha 2a)
- Adra2c (adrenergic receptor, alpha 2c)
- Adrb1 (adrenergic receptor, beta 1)
- Adrb2 (adrenergic receptor, beta 2)
- Adrb3 (adrenergic receptor, beta 3)
- Arhgap42 (Rho GTPase activating protein 42)
- C3 (complement component 3)
- Calca (calcitonin/calcitonin-related polypeptide, alpha)
- Calcrl (calcitonin receptor-like)
- Dock4 (dedicator of cytokinesis 4)
- Dock5 (dedicator of cytokinesis 5)
- Gucy1a1 (guanylate cyclase 1, soluble, alpha 1)
- Ins1 (insulin I)
- Ins2 (insulin II)
- Irag1 (inositol 1,4,5-triphosphate receptor associated 1)
- Kcnma1 (potassium large conductance calcium-activated channel, subfamily M, alpha member 1)
- Prkg1 (protein kinase, cGMP-dependent, type I)
- Ptger2 (prostaglandin E receptor 2 (subtype EP2))
- Ptger3 (prostaglandin E receptor 3 (subtype EP3))
- Ptger4 (prostaglandin E receptor 4 (subtype EP4))
- Ptgs2 (prostaglandin-endoperoxide synthase 2)
- Rgs2 (regulator of G-protein signaling 2)
- Sod1 (superoxide dismutase 1, soluble)
- Stub1 (STIP1 homology and U-Box containing protein 1)
